# serine-type endopeptidase activity

Organism: Arabidopsis thaliana
Source: Gene Ontology annotations
Aspect: molecular function
Evidence codes: IBA biological aspect of ancestor; IDA direct assay; IEA electronic annotation; IMP mutant phenotype; ISS sequence or structural similarity; NAS non-traceable author statement

Catalysis of the hydrolysis of internal, alpha-peptide bonds in a polypeptide chain by a catalytic mechanism that involves a catalytic triad consisting of a serine nucleophile that is activated by a proton relay involving an acidic residue (e.g. aspartate or glutamate) and a basic residue (usually histidine).

Genes annotated directly (15):
- SBT3.3 (Subtilase family protein): enables, IMP PMID:23818851; IEA; IBA
- RBL2 (RHOMBOID-like 2): enables, IDA PMID:16223493; IEA
- AIR3 (Subtilisin-like serine endopeptidase family protein): enables, IEA; IBA; ISS PMID:10080694
- ATSBT5.2 (Subtilisin-like serine endopeptidase family protein): enables, NAS PMID:25043023; IEA; IBA
- SDD1 (Subtilase family protein): enables, IEA; IBA; ISS PMID:12119372
- DEG2 (DEGP protease 2): enables, IDA PMID:11179216; IEA; IBA
- SBT3.5 (Subtilase family protein): enables, IDA PMID:24665109; IEA; IBA
- ARA12 (Subtilase family protein): enables, IDA PMID:12413398; IEA; IBA
- DEG1 (DegP protease 1): enables, IDA PMID:12376650; IEA; IBA
- SBTI1.1 (subtilase family protein): enables, IDA PMID:18643977; IEA; IBA
- SBT5.4 (Subtilase family protein): enables, IDA PMID:19588163; IEA; IBA
- AARE (acylaminoacyl-peptidase-like protein): enables, IBA
- AT2G47390 (Prolyl oligopeptidase family protein): enables, IDA PMID:32663165; IBA
- AT5G67090 (Subtilisin-like serine endopeptidase family protein): enables, IDA PMID:26662452; IEA; IBA
- SPPA (signal peptide peptidase): enables, IDA PMID:11443110; IBA

Genes annotated directly: enables, IEA; IBA (79):
- AT3G14067 (Subtilase family protein)
- ALE1 (PA-domain containing subtilase family protein)
- AT1G09130 (ATP-dependent caseinolytic (Clp) protease/crotonase family protein)
- CLPP5 (nuclear encoded CLP protease 5)
- AT4G10520 (Subtilase family protein)
- DEG3 (DegP protease 3)
- RBL13 (RHOMBOID-like protein 13)
- Plsp2A (Peptidase S24/S26A/S26B/S26C family protein)
- DEG4 (DegP protease 4)
- AT4G20430 (Subtilase family protein)
- AT5G59130 (Subtilase family protein)
- AT5G59190 (subtilase family protein)
- SLP3 (subtilisin-like serine protease 3)
- AT4G21630 (Subtilase family protein)
- CLP2 (CLP protease proteolytic subunit 2)
- AT1G66210 (Subtilisin-like serine endopeptidase family protein)
- DEG14 (Trypsin family protein with PDZ domain-containing protein)
- RBL10 (RHOMBOID-like protein 10)
- SBT1.3 (subtilase 1.3)
- AT2G39850 (Subtilisin-like serine endopeptidase family protein)
- AT1G32950 (Subtilase family protein)
- AT3G56740 (Ubiquitin-associated (UBA) protein)
- SBT4.13 (subtilase 4.13)
- AT2G41160 (Ubiquitin-associated (UBA) protein)
- DEG15 (protease-like protein)
- AT5G58820 (Subtilisin-like serine endopeptidase family protein)
- AT1G20150 (Subtilisin-like serine endopeptidase family protein)
- AT1G74140 (Rhomboid-related intramembrane serine protease family protein)
- AT4G21323 (Subtilase family protein)
- AT5G45640 (Subtilisin-like serine endopeptidase family protein)
- AT3G46850 (Subtilase family protein)
- DEG13 (protease Do-like protein)
- DEG7 (DegP protease 7)
- AT5G45650 (subtilase family protein)
- AT5G58810 (miscRNA)
- AT5G58840 (Subtilase family protein)
- CLPP4 (CLP protease P4)
- SBT3.12 (subtilase 3.12)
- UNE17 (Subtilisin-like serine endopeptidase family protein)
- AT5G44530 (Subtilase family protein)
- AT4G30020 (PA-domain containing subtilase family protein)
- AT3G46840 (Subtilase family protein)
- DEG9 (DegP protease 9)
- AT4G10510 (Subtilase family protein)
- SLP2
- AT1G74130 (Rhomboid-related intramembrane serine protease family protein)
- AT4G21650 (Subtilase family protein)
- DEG5 (DEGP protease 5)
- AT3G14240 (Subtilase family protein)
- XSP1 (xylem serine peptidase 1)
- S1P (SITE-1 protease)
- RBL14 (RHOMBOID-like protein 14)
- AT2G05920 (Subtilase family protein)
- AT4G10530 (Subtilase family protein)
- AT4G15040 (Subtilisin-like serine endopeptidase family protein)
- NCLPP7 (nuclear-encoded CLP protease P7)
- CLPR1 (CLP protease proteolytic subunit 1)
- AT4G21640 (Subtilase family protein)
- RBL12 (RHOMBOID-like protein 12)
- CLPR4 (CLP protease R subunit 4)
- AT5G11940 (Subtilase family protein)
- AT5G03620 (Subtilisin-like serine endopeptidase family protein)
- PLSP1 (plastidic type i signal peptidase 1)
- AT1G32970 (Subtilisin-like serine endopeptidase family protein)
- CLPP6 (CLP protease proteolytic subunit 6)
- AT1G30600 (Subtilase family protein)
- DEG12 (protease Do-like protein)
- AT5G38510 (Rhomboid-related intramembrane serine protease family protein)
- DEG11 (DegP protease 11)
- SBT4.12 (subtilase 4.12)
- CLPP3 (CLP protease proteolytic subunit 3)
- AT4G10550 (Subtilase family protein)
- AT1G66220 (Subtilase family protein)
- clpP (ATP-dependent Clp protease proteolytic subunit)
- AT4G10540 (Subtilase family protein)
- DEG10 (DegP protease 10)
- TPP (thylakoid processing peptide)
- AT5G58830 (Subtilisin-like serine endopeptidase family protein)
- AT5G59100 (Subtilisin-like serine endopeptidase family protein)

Genes annotated directly: enables, IEA (33):
AT1G06200, AT1G20380, AT1G23465, AT1G29960, AT1G32980, AT1G50380, AT1G52600, AT1G53530, AT1G69020, AT1G76140, AT2G18720, AT2G31140, AT3G05775, AT3G08980, AT3G57680, AT4G17740, AT5G25640, AT5G46390, AT5G66960, DEG8, KOM, LON1, LON2, LON3, LON4,
RBL1, RBL15, RBL3, RBL4, RBL5, RBL6, RBL7, TPP2

Identifier: GO:0004252
Parent terms: is a endopeptidase activity; is a serine-type peptidase activity
